Organism: Homo sapiens
Source: Harmonizome dataset HMDB Metabolites of Enzymes
Set type: metabolite
Association: protein-metabolite associations by manual literature curation
Measurement: association by literature curation

Genes (19):
GSTA1 GSTA2 GSTA3 GSTA4 GSTA5 GSTK1 GSTM1 GSTM2 GSTM3 GSTM4 GSTM5 GSTO1 GSTO2 GSTP1 GSTT1 GSTT2B MGST1 MGST2 MGST3

Gene set: Benzo[a]pyrene-4,5-oxide
A carbopolycyclic compound that has formula C20H12O. (Chemical Entities of Biological Interest Ontology, CHEBI_34560)
Link: http://www.hmdb.ca/metabolites/HMDB60091
